# clathrin-coated endocytic vesicle

Organism: Rattus norvegicus
Source: Gene Ontology annotations
Aspect: cellular component
Evidence codes: IBA biological aspect of ancestor; IDA direct assay; IEA electronic annotation; ISO sequence orthology; ISS sequence or structural similarity

A clathrin-coated, membrane-bounded intracellular vesicle formed by invagination of the plasma membrane around an extracellular substance.

Genes annotated directly (12):
- Lmbrd1 (LMBR1 domain containing 1): located in, ISO | part of, ISS
- Dnm2 (dynamin 2): located in, IDA PMID:11925437
- Inpp5f (inositol polyphosphate-5-phosphatase F): located in, IEA; ISO
- Rab35 (RAB35, member RAS oncogene family): located in, ISO
- Myo1e (myosin IE): colocalizes with, ISS | located in, ISO
- Cltc (clathrin heavy chain): is active in, IBA
- Cpne6 (copine 6): located in, ISO
- Ctla4 (cytotoxic T-lymphocyte-associated protein 4): located in, IEA; ISO
- Myo6 (myosin VI): located in, ISO
- Ngfr (nerve growth factor receptor): located in, IDA PMID:17897318
- Slc5a7 (solute carrier family 5 member 7): located in, IDA PMID:15953352
- Cemip (cell migration inducing hyaluronidase 1): located in, ISS; IEA; ISO

Shown not to apply (1):
- Cpne2 (copine 2): located in, ISO

Further genes annotated to more specific terms (15):
- Ap2b1 (adaptor related protein complex 2 subunit beta 1)
- Tbc1d5 (TBC1 domain family, member 5)
- Ston2 (stonin 2)
- Tyrp1 (tyrosinase-related protein 1)
- Eps15 (epidermal growth factor receptor pathway substrate 15)
- Sgip1 (SH3GL interacting endocytic adaptor 1)
- Btbd8 (BTB domain containing 8)
- Clta (clathrin, light chain A)
- Ap2s1 (adaptor related protein complex 2 subunit sigma 1)
- Ap2a1 (adaptor related protein complex 2 subunit alpha 1)
- Ston1 (stonin 1)
- Ap2a2 (adaptor related protein complex 2 subunit alpha 2)
- Slc18a3 (solute carrier family 18 member A3)
- Ap2m1 (adaptor related protein complex 2 subunit mu 1)
- Epn2 (epsin 2)

Identifier: GO:0045334
Parent terms: is a clathrin-coated vesicle; is a endocytic vesicle
Child terms with annotated genes: clathrin-coated endocytic vesicle membrane (16)
